# Increased red cell osmotic fragility

Organism: Homo sapiens
Source: Human Phenotype Ontology gene annotations

Genes with this phenotype in their diseases (13):
- PKLR (pyruvate kinase L/R): pyruvate kinase deficiency of red cells (OMIM:266200)
- RHAG (Rh associated glycoprotein): overhydrated hereditary stomatocytosis (OMIM:185000, 17/17); Rh deficiency syndrome (OMIM:268150); Overhydrated hereditary stomatocytosis (ORPHA:3203, very frequent); 1 more
- SLC4A1 (solute carrier family 4 member 1 (Diego blood group)): hereditary spherocytosis type 4 (OMIM:612653, 1/1); Dehydrated hereditary stomatocytosis (ORPHA:3202, very frequent); Hereditary spherocytosis (ORPHA:822, very frequent)
- EPB42 (erythrocyte membrane protein band 4.2): hereditary spherocytosis type 5 (OMIM:612690); Hereditary spherocytosis (ORPHA:822, very frequent)
- RHD (Rh blood group D antigen): Rh deficiency syndrome (ORPHA:71275, very frequent)
- PIEZO1 (piezo type mechanosensitive ion channel component 1 (Er blood group)): Dehydrated hereditary stomatocytosis (ORPHA:3202, very frequent)
- KCNN4 (potassium calcium-activated channel subfamily N member 4): Dehydrated hereditary stomatocytosis (ORPHA:3202, very frequent)
- RHCE (Rh blood group CcEe antigens): Rh-Null Disease, Amorph Type (OMIM:617970); Rh deficiency syndrome (ORPHA:71275, very frequent)
- GYPC (glycophorin C (Gerbich blood group)): Hereditary elliptocytosis (ORPHA:288, frequent)
- ANK1 (ankyrin 1): hereditary spherocytosis type 1 (OMIM:182900, 7/12); Hereditary spherocytosis (ORPHA:822, very frequent)
- EPB41 (erythrocyte membrane protein band 4.1): Hereditary elliptocytosis (ORPHA:288, frequent)
- SPTA1 (spectrin alpha, erythrocytic 1): Hereditary elliptocytosis (ORPHA:288, frequent); Hereditary spherocytosis (ORPHA:822, very frequent)
- SPTB (spectrin beta, erythrocytic): Hereditary elliptocytosis (ORPHA:288, frequent); hereditary spherocytosis type 2 (OMIM:616649, 1/1); Hereditary spherocytosis (ORPHA:822, very frequent)

Genes in whose patients this phenotype was looked for and not seen (1):
- TMEM63B (transmembrane protein 63B): developmental and epileptic encephalopathy 118 (OMIM:621250, 0/3)

Identifier: HP:0005502
Synonyms: Increased erythrocyte osmotic fragility; Increased red cell fragility
Parent terms: is a Abnormal erythrocyte physiology
